Organism: Homo sapiens
Source: ChEA3 tissue library, circulatory
Content: genes co-expressed with the factor in samples of this tissue

Co-expressed genes (300):
SLC35A3, SLC25A16, TAOK1, NF1, DGKH, CLOCK, NUFIP2, QSER1, DICER1, HAPSTR1, MKLN1, PTAR1, PUS7L, SPOPL, LPP, AGO3, MOB1B, MINDY2, PCNX1, RBMS1, PGAP1, PDE12, LRRC58, UBN2, AKAP11,
NFAT5, SMG1, CDKL5, PPIP5K2, PFN1P2, PDZD8, ZNF431, ZNF587, PHC3, ZNF37A, GPATCH2L, GLB1L3, CHD9, ZNF440, BMS1P1, ZFYVE16, MON2, RP11-226E21.4, DDHD1, EYS, ZNF264, KMT2C, PCDHA4, ZNF445, ASPA,
CD38, ZNF529, CTD-2311M21.2, MED13, RBM12B, DNAJB14, BLOC1S6, TAS2R30, MIGA1, POU2F1, SPATA6L, LHFPL5, SCAI, ZNF347, INO80D, NHLRC2, CTD-2554C21.2, KCNJ13, SERPINA10, LRRTM2, TIGD1, TIMM23B, AFF4, ATAD2B, PAPOLA,
ZNF562, TRIM33, TBL1XR1, KLRD1, LNPEP, SMAD2, DHX36, LCOR, USF3, RP11-484L7.2, AL023806.1, PDE6A, FSD1L, ZNF506, PEAK1, ZNF800, POU5F2, ATXN7, PCNX4, PANK3, ZNF780A, PDS5B, EPPIN, NAA25, BRAF,
SFT2D2, NXNL2, IGFL4, ZNF708, HECTD2, MMS22L, MUC20, ZNF621, MYO9A, ZDHHC15, ARID1B, B4GALNT2, FTO, TPH2, FAM241A, FAR1, HOOK3, C4BPB, POC1B, CFL1P1, STK3, RP11-386I23.1, OPRM1, RP11-646I6.3, XRCC2,
ARMC8, ATP10B, L2HGDH, PHIP, NEDD4, USP45, RPAP2, GK5, ZBTB20, OMG, IREB2, AC073333.1, KCNV1, BRWD1, CD180, CYB5R4, GPR155, FGF13, AP3B2, DELEC1, MYSM1, USP34, SCAF11, RP11-453N18.1, CCDC125,
ZC3H11D, ARID2, SAMD8, OLA1P3, ZEB2, OPHN1, ADCY2, HELB, TRAPPC3L, SPDYE5, CHP2, TMEM236, POLK, WFDC1, ZNF814, RP11-9J18.1, FBXL4, AC092881.1, ZNF788P, RP11-455G16.1, AAK1, CATSPER2, KATNBL1, INTS6, ZBTB37,
ZNF154, TAS2R64P, WDFY2, ADAM32, PIKFYVE, STK33, TMEM45A, AGFG1, MRPL42, ACSM2A, NR2C2, GALR1, CCDC30, NOPCHAP1, C4orf36, KANSL1L, SLC25A36, CLN5, LYRM7, ZNF546, HACE1, MBD5, SACM1L, LCLAT1, TRDMT1,
ZNF611, MAGI2, RP11-153M7.3, CYSLTR1, RASA1, CSMD3, MORC4, SELENOI, TMEM168, HTN1, AKR1B15, ERVW-1, KRABD5, BMP2K, ZNF791, XIAP, SMG1P3, ZBTB25, CTDSPL2, KLF8, ZNF480, SNX13, ODF2L, RAB21, REV3L,
PARP15, FAM47E, SMAD4, DMAC2L, ZNF714, GOLGA2P5, ASB3, SHPRH, ALG10B, SYT15, AVL9, DLEU1, CYP46A1, NUDT16L2P, INSYN2A, PTPRG, FAM151B, XRN1, EPM2AIP1, TET2, SLC35E3, REPS2, UNC80, S100PBP, WDPCP,
APPL1, HLA-DQA1, SCAND2P, CA5B, RASEF, SZT2, TERF1, KIAA0825, ZBTB44, PHF20L1, ASB4, TMEM106B, IYD, RDH16, NIPBL, MTO1, GADL1, ZNF280D, RP11-157K17.5, RP11-307A17.2, ZNF774, PPM1A, QKI, ZMYM2, ACSBG1,
ZNF670-ZNF695, LATS1, ABI2, LRIG2, PRRG4, CHIC1, USP49, ARIH1, ARL10, DENND6A, FMR1, PTBP2, CRYBG3, SHISA9, SPDYE16, LRCH3, ARHGAP5, NEGR1, HERC4, TMED8, DPY19L2P2, HLA-L, CFAP69, RP11-308D16.2, PTEN

Transcription factor: PURB (purine rich element binding protein B)
